clathrin binding
Candida parapsilosis CDC317, Gene Ontology annotations

Binding to a clathrin heavy or light chain, the main components of the coat of coated vesicles and coated pits, and which also occurs in synaptic vesicles.

Identifier: GO:0030276
Parent terms: is a protein binding
Child terms with annotated genes: clathrin light chain binding (1)
Aspect: molecular function
Evidence codes: IEA electronic annotation

Genes annotated directly (2):
- SLA2 (Sla2p): enables, IEA
- CPAR2_700320 (uncharacterized protein): enables, IEA

Further genes annotated to more specific terms (1):
- CHC1 (clathrin heavy chain)
